Disease: popliteal pterygium syndrome
Species: Rattus norvegicus
Database: Alliance of Genome Resources disease annotations
Description: A syndrome characterized by abnormal development of the face, skin and genitals. Clinical expressions of the disease include cleft lip, with or without cleft palate, contractures of the lower extremities, abnormal external genitalia, syndactyly of fingers and/or toes, and a pyramidal skin fold over the hallux nail. It has material basis in mutations in the IRF6 gene on chromosome 1.
Identifier: DOID:0060055
Synonyms: cleft lip-palate, paramedian mucous cysts of the lower lip, popliteal pterygium, digital and genital anomalies; facio-genito-popliteal syndrome; faciogenitopopliteal syndrome; popliteal web syndrome; PPS
Parent terms: is a autosomal dominant disease; is a syndactyly; is a cleft palate; is a Urogenital Abnormalities; is a Lower Extremity Deformities, Congenital; is a Eye Abnormalities; is a cleft lip
Evidence codes: IEA electronic annotation

Associated genes (3):
- Chuk (component of inhibitor of nuclear factor kappa B kinase complex): implicated via orthology, IEA based on CHUK (Hsa)
- Irf6 (interferon regulatory factor 6): implicated via orthology, IEA based on IRF6 (Hsa), Irf6 (Mmu)
- Ripk4 (receptor-interacting serine-threonine kinase 4): implicated via orthology, IEA based on RIPK4 (Hsa), Ripk4 (Mmu)
